Organism: Homo sapiens
Source: GeneSigDB
Tissue: Leukemia
Study organism: Human
Platform: Clontech_Atlas_13K
Source paper: PMID 15705876, TableS31

Genes (85):
SERPINB2, PPBP, FCER1G, PDAP1, ELF1, OAS2, PLAUR, BSG, HINT1, VEGFA, FGF8, RALB, XRCC6, YWHAZ, CTNNA1, TIE1, CYTH2, RARA, ZFP36L1, ITGB8, NOTCH1, IKBKE, WNT8B, PRMT1, CAMK1,
MAPRE1, NFKB2, TAX1BP1, UPP1, ING1, CD82, FANCG, BCL2A1, HDGF, ERBB3, RAD23A, ST6GAL1, TGFB3, RPS6KA3, RAD21, FES, MAPK14, ADAM17, ITGA7, TRAM1, TRAF3, CCNA2, IL1B, GSS, MCL1,
RHOC, VHL, LAT, ATM, NRAS, STAT1, DAPK1, ILK, ST13, KLF6, MMP9, DCTD, MMP8, VAV1, RPS9, TDG, CLK3, PLXNA3, MAP2K1, CDKN1A, IL17RA, LIG1, PTBP1, NCF1, HSPA5,
JUN, FGR, CDC16, IRF1, MYD88, UBE2A, ANPEP, MMP11, RAC2, CSK

Signature: Leukemia_Passioura05_88genes
Table S3 - Genes up-regulated by N-rasG13R in U937 cells
